focal nonepidermolytic palmoplantar keratoderma 2
Homo sapiens, Alliance of Genome Resources disease annotations

A focal nonepidermolytic palmoplantar keratoderma that has material basis in heterozygous mutation in the TRPV3 gene on chromosome 17p13.2.

Identifier: DOID:0111711
Synonyms: FNEPPK2
Parent terms: is a autosomal dominant disease; is a focal nonepidermolytic palmoplantar keratoderma
Evidence codes: IAGP association of genotype and phenotype

Associated genes (1):
- TRPV3 (transient receptor potential cation channel subfamily V member 3): implicated, IAGP
